# familial partial lipodystrophy type 6

Organism: Homo sapiens
Source: Rat Genome Database disease ontology annotations
Evidence codes: IAGP association of genotype and phenotype

A familial partial lipodystrophy characterized by autosomal recessive inheritance that has material basis in mutation in the LIPE gene on chromosome 19q13.

Genes annotated directly (1):
- LIPE (lipase E, hormone sensitive type): IAGP from OMIM

Identifier: DOID:0070206
Synonyms: familial partial lipodystrophy associated with LIPE mutations; FPLD6; LIPE-related condition; LIPE-related familial partial lipodystrophy; LIPE-related FPLD
Parent terms: is a familial partial lipodystrophy; is a autosomal recessive disease
